# arginine transport (GO:0015809)

Organism: Drosophila melanogaster
Source: FlyEnrichr library GO Biological Process GeneRIF
Set type: genes linked to the term through PubMed papers that mention both

Genes (15):
- 5658322
- Art1 (Arginine methyltransferase 1)
- aub (aubergine)
- BoYb (Brother of Yb)
- caz (cabeza)
- csul (capsuleen)
- fs(1)Yb (female sterile (1) Yb)
- Lerp (lysosomal enzyme receptor protein)
- LKRSDH (Lysine ketoglutarate reductase/saccharopine dehydrogenase)
- me31B (maternal expression at 31B)
- Sar1 (Secretion-associated Ras-related 1)
- Sec16 (Secretory 16)
- SoYb (Sister of Yb)
- Srpk79D (Serine-arginine protein kinase at 79D)
- tud (tudor)
